LAMA3 (Homo sapiens): relations recorded in MSigDB transcription factor motif sets

LAMA3 has its expression controlled by BACH1; BACH2; ELF1; GFI1; GTF2A1; GTF2A2; IRF8; JUN; LEF1; MEIS1; MYB; NFE2; NFE2L2; SMAD1; SPI1; SREBF1; STAT5A; ZEB1.